microRNA set: cellular response to molecule of fungal origin (GO:0071226)
Species: Homo sapiens
Database: miEAA, GO Annotations indirect mature

microRNAs (115):
- hsa-miR-1224-3p
- hsa-miR-1226-5p
- hsa-miR-1250-3p
- hsa-miR-125a-3p
- hsa-miR-1273h-5p
- hsa-miR-1343-3p
- hsa-miR-1468-5p
- hsa-miR-149-3p
- hsa-miR-1976
- hsa-miR-203a-3p
- hsa-miR-23a-5p
- hsa-miR-23b-5p
- hsa-miR-24-3p
- hsa-miR-3074-5p
- hsa-miR-30b-3p
- hsa-miR-30c-1-3p
- hsa-miR-30c-2-3p
- hsa-miR-3126-5p
- hsa-miR-3155a
- hsa-miR-3155b
- hsa-miR-3182
- hsa-miR-3190-5p
- hsa-miR-3199
- hsa-miR-331-3p
- hsa-miR-335-5p
- hsa-miR-338-3p
- hsa-miR-340-3p
- hsa-miR-3614-5p
- hsa-miR-365a-5p
- hsa-miR-365b-5p
- hsa-miR-3663-5p
- hsa-miR-3689a-3p
- hsa-miR-3689b-3p
- hsa-miR-3689c
- hsa-miR-377-5p
- hsa-miR-383-3p
- hsa-miR-3934-5p
- hsa-miR-4279
- hsa-miR-4284
- hsa-miR-4435
- hsa-miR-4446-5p
- hsa-miR-4454
- hsa-miR-4510
- hsa-miR-4537
- hsa-miR-4643
- hsa-miR-4684-5p
- hsa-miR-4722-3p
- hsa-miR-4728-5p
- hsa-miR-4740-3p
- hsa-miR-4746-3p
- hsa-miR-4766-5p
- hsa-miR-4768-5p
- hsa-miR-4777-3p
- hsa-miR-484
- hsa-miR-486-3p
- hsa-miR-495-3p
- hsa-miR-498-5p
- hsa-miR-5190
- hsa-miR-532-5p
- hsa-miR-548ac
- hsa-miR-548ae-3p
- hsa-miR-548ah-3p
- hsa-miR-548aj-3p
- hsa-miR-548am-3p
- hsa-miR-548aq-3p
- hsa-miR-548bb-3p
- hsa-miR-548d-3p
- hsa-miR-548h-3p
- hsa-miR-548j-3p
- hsa-miR-548x-3p
- hsa-miR-548z
- hsa-miR-5587-5p
- hsa-miR-5688
- hsa-miR-5693
- hsa-miR-6086
- hsa-miR-6127
- hsa-miR-6129
- hsa-miR-6130
- hsa-miR-6131
- hsa-miR-6133
- hsa-miR-615-3p
- hsa-miR-642a-3p
- hsa-miR-642b-3p
- hsa-miR-6499-3p
- hsa-miR-6727-3p
- hsa-miR-6734-5p
- hsa-miR-6742-3p
- hsa-miR-6747-3p
- hsa-miR-6771-3p
- hsa-miR-6778-3p
- hsa-miR-6779-5p
- hsa-miR-6780a-5p
- hsa-miR-6783-3p
- hsa-miR-6785-5p
- hsa-miR-6788-5p
- hsa-miR-6799-5p
- hsa-miR-6801-5p
- hsa-miR-6809-3p
- hsa-miR-6827-3p
- hsa-miR-6833-3p
- hsa-miR-6834-5p
- hsa-miR-6843-3p
- hsa-miR-6848-3p
- hsa-miR-6849-3p
- hsa-miR-6852-5p
- hsa-miR-6875-5p
- hsa-miR-6883-5p
- hsa-miR-7106-5p
- hsa-miR-7152-5p
- hsa-miR-764
- hsa-miR-7977
- hsa-miR-8052
- hsa-miR-887-5p
- hsa-miR-939-3p
- hsa-miR-99b-3p
